extrinsic component of membrane (GO:0019898)
Rattus norvegicus, miEAA, GO Annotations indirect mature

microRNAs (4):
rno-miR-24-3p, rno-miR-222-3p, rno-miR-221-3p, rno-miR-30a-5p
